Disease: mitochondrial complex V (ATP synthase) deficiency nuclear type 4A
Species: Xenopus laevis
Database: Alliance of Genome Resources disease annotations
Description: A mitochondrial complex V (ATP synthase) deficiency nuclear type 4 characterized by infantile onset of poor feeding and failure to thrive that may resolve spontaneously or progress to include developmental delay with impaired intellectual development and movement abnormalities that has material basis in autosomal dominant inheritance.
Identifier: DOID:0070461
Synonyms: MC5DN4A
Parent terms: is a autosomal dominant disease; is a mitochondrial complex V (ATP synthase) deficiency nuclear type 4
Evidence codes: IEA electronic annotation

Associated genes (2):
- atp5f1a.L (ATP synthase F1 subunit alpha L homeolog): implicated via orthology, IEA based on ATP5F1A (Hsa)
- atp5f1a.S (ATP synthase F1 subunit alpha S homeolog): implicated via orthology, IEA based on ATP5F1A (Hsa)
